Organism: Caenorhabditis elegans
Source: WormBase anatomy annotations
Further genes annotated only to more specific terms: 596

Genes expressed here (34):
- ser-7 (G-protein coupled receptors family 1 profile domain-containing protein): WBPaper00065261 | enriched, WBPaper00065841
- nck-1 (NCK (Non-Catalytic region of tyrosine Kinase) adaptor protein family): WBPaper00038275
- unc-9 (Innexin;Innexin unc-9): WBPaper00034741
- unc-40 (Netrin receptor unc-40): WBPaper00002571
- plr-1 (putative E3 ubiquitin-protein ligase plr-1): WBPaper00044679; WBPaper00046126 | enriched, WBPaper00065841
- unc-4 (Homeobox protein unc-4): WBPaper00002281; WBPaper00004594; WBPaper00006176 | enriched, WBPaper00065841
- glb-14 (Globin domain-containing protein): WBPaper00032254 | enriched, WBPaper00065841
- frpr-18 (FMRFamide peptide receptor frpr-18): WBPaper00050063 | enriched, WBPaper00065841
- lgc-37 (Ligand-Gated ion Channel): WBPaper00050266 | enriched, WBPaper00065841
- hlh-3 (Helix-loop-helix protein 3): WBPaper00031977 | enriched, WBPaper00065841
- glb-13 (Globin-related protein glb-13): WBPaper00032254 | enriched, WBPaper00065841
- acc-4 (Acetylcholine-gated ion channel acc-4;Ligand-Gated ion Channel): WBPaper00030839
- ntc-1 (Nematocin): WBPaper00041684
- ife-4 (Eukaryotic translation initiation factor 4E-4): WBPaper00024654
- unc-32 (V-type proton ATPase 116 kDa subunit a 1): WBPaper00004601
- wrk-1 (Ig-like domain-containing protein): uncertain
- zag-1 (Zinc finger E-box-binding homeobox protein zag-1): WBPaper00055360
- oig-1 (Immunoglobulin domain-containing protein oig-1): enriched, WBPaper00065841 | uncertain
- egl-18 (Putative transcription factor egl-18): WBPaper00005609 | enriched, WBPaper00065841
- clh-3 (Chloride channel protein;Chloride channel protein clh-3): WBPaper00004423 | enriched, WBPaper00065841
- glb-20 (GLOBIN domain-containing protein): WBPaper00032254 | enriched, WBPaper00065841
- glb-9 (Globin domain-containing protein;Globin-like protein 9): WBPaper00032254
- unc-3 (Transcription factor unc-3): WBPaper00003083 | enriched, WBPaper00065841
- glr-5 (GLutamate Receptor family (AMPA)): WBPaper00004567 | enriched, WBPaper00065841
- lin-11 (Protein lin-11): WBPaper00003025; WBPaper00004906; WBPaper00005954 | enriched, WBPaper00065841
- unc-7 (Innexin;Innexin unc-7): WBPaper00033138; WBPaper00034741 | enriched, WBPaper00065841
- srb-16 (Serpentine receptor class beta-16): WBPaper00053510 | enriched, WBPaper00065841
- glb-1 (Globin-like protein): WBPaper00032254
- cdh-3 (Cadherin-3): WBPaper00002636
- gab-1 (Gamma-aminobutyric acid receptor subunit beta): WBPaper00050266 | enriched, WBPaper00065841
- gei-8 (Nuclear receptor corepressor 1): WBPaper00042128
- unc-63 (Acetylcholine receptor subunit alpha-type unc-63): WBPaper00024530
- ida-1 (Receptor-type tyrosine-protein phosphatase-like ida-1): WBPaper00004433; WBPaper00006469; WBPaper00054725 | enriched, WBPaper00065841
- sra-11 (Serpentine receptor class alpha-11): WBPaper00024232 | enriched, WBPaper00065841

Genes expressed here: enriched, WBPaper00065841 (469):
nssp-64, T04F8.9, C31H5.5, lgc-41, npr-13, daf-37, abhd-14, glr-2, sra-10, ddn-1, C23H3.9, twk-46, Y77E11A.12, F49F1.14, Y73B6BL.270, clec-193, twk-23, egl-23, Y106G6E.8, T02E1.8, K07D4.4, nssp-29, max-1, F46C5.7, flp-19,
egl-36, dmsr-4, npr-11, flp-23, F10E7.9, acr-14, pugs-6, ins-4, B0207.10, rhgf-2, CD4.10, mtcl-1, ins-17, nlp-15, slc-30A5, zfh-2, nssp-8, rig-6, qui-1, Y69A2AR.14, neto-1, sek-1, glb-22, unc-6, F32B4.5,
try-13, T01G1.2, mtm-6, C50C3.12, ZK858.5, clh-2, nssp-25, mab-9, dyc-1, fmi-1, F53F8.6, nssp-18, CC8.2, C05D12.7, lgc-54, srab-24, M110.8, npr-27, rpy-1, nmr-1, ncs-6, ncx-4, T06F4.1, M6.4, acy-2,
rgs-2, T01D1.4, cwn-1, cnnm-3, nlp-63, K10C9.1, gon-1, C46F2.1, shl-1, mgl-2, dop-1, aakg-3, npr-22, Y116F11A.6, F55C12.4, tiam-1, nssp-19, unc-47, R05G6.1, glr-1, F54F7.8, Y67D8C.9, tts-2, C38C3.6, bar-1,
F54C9.7, acr-18, H09F14.1, dml-1, lon-2, nssp-24, F44G4.6, T24F1.4, lap-2, asp-9, C41A3.2, Y69H2.17, Y116A8A.4, AH9.4, nlp-43, Y53F4B.51, srd-32, gnrr-7, K03A1.4, cwn-2, B0034.5, cam-1, nlp-50, irk-1, C08D8.7,
W04C9.8, nlp-45, lgc-46, npr-6, dmd-3, R12B2.8, add-1, gar-2, egl-6, frpr-21, C50F4.9, npr-4, ztf-11, R03D7.15, K02G10.5, arrd-5, K09F5.6, mec-12, ppk-2, nlp-99, nlp-6, nssp-83, F47F2.1, C50C3.5, nlp-5,
dmsr-5, egl-5, cgr-1, zzz-1, Y116A8C.24, W05E10.5, T05B9.2, nlp-79, hex-1, C05E11.3, feh-1, unc-17, nssp-10, dyrb-1, maf-1, egl-15, ptb-1, cat-6, dop-5, srsy-2, Y43F8B.10, fbxa-6, nlp-61, flp-3, unc-42,
elt-6, shk-1, flp-6, kcnl-4, Y64G10A.7, taf-3, T27A10.2, Y75B8A.44, ref-1, F40G12.2, F25F8.1, tag-275, C04C11.9, twk-9, K06A4.2, F16H9.6, F44F4.15, cat-1, odr-2, M163.9, arrd-15, ctbp-1, sto-6, stg-2, nlp-13,
npr-17, vab-7, prkl-1, nlp-11, ZC449.8, nlp-64, gnrr-4, C28H8.2, nrsn-1, tag-180, stg-1, F13E9.11, sprr-3, madd-4, ZK512.1, flp-22, F42A9.9, mapk-15, npr-14, T05D4.2, C29H12.6, M176.5, cla-1, F26A10.2, nlp-14,
lgc-49, nssp-1, T04G9.6, mca-2, B0507.8, F15G9.6, flp-9, npr-18, acs-2, R160.6, Y106G6G.2, nlp-62, cup-5, tph-1, snf-11, snt-6, glb-18, cah-1, AH9.6, atic-1, dgn-1, R03D7.3, somi-1, R105.1, trp-2,
fax-1, cpx-2, idpa-2, glb-23, gopc-1, Y41D4B.24, sad-1, tsp-20, snf-1, lgc-58, sprr-1, T28B8.4, del-1, nssp-72, bas-1, npr-42, gbb-2, T28D9.16, nssp-17, efn-4, gpa-14, H04M03.12, C14A11.6, lgc-57, sru-26,
EEED8.15, nlp-10, C54G4.5, F36H9.7, flp-2, F15G9.2, gnrr-1, flp-28, T21C9.11, frpr-13, nssp-28, F44E2.10, gcy-34, F26F12.8, acr-20, clhm-1, flp-18, T26C11.8, T19C4.5, cca-1, T14G8.4, gpa-6, paf-2, pept-3, lin-17,
F55C10.5, T19C3.3, D1005.6, gfrl-1, C18E3.3, ZK1067.4, flp-24, F45E12.6, F22B7.3, nca-2, kel-8, cpd-2, try-4, F55C12.16, acs-1, T13H5.1, lgc-39, F16C3.3, nssp-82, srlf-15, ugt-50, gnrr-6, cal-2, dyf-6, ptr-6,
C25B8.8, Y73F8A.5, lin-39, C09E7.10, mab-3, agr-1, C50H11.13, gst-40, nlp-21, hizr-1, ctdh-1, tbc-16, frpr-11, K02D10.3, mab-5, lgc-53, slo-2, nlp-81, hot-7, arrd-6, pcdr-1, dyf-18, nep-2, Y64G10A.2, CD4.1,
mgl-3, lat-1, sptf-1, ten-1, flp-4, nssp-66, CD4.8, unc-75, syd-1, dop-3, F07A11.5, F16C3.1, ncs-5, cle-1, exp-2, unc-49, F38B6.6, flp-27, frpr-16, acr-19, egl-46, nlp-53, C10A4.3, lin-18, F35D11.1,
klp-3, nssp-77, T19D7.7, nlp-7, cysl-3, nssp-86, C09G5.13, srv-24, sol-2, nssp-40, cah-2, Y54G11A.1, shw-1, zmp-6, hlb-1, dhhc-2, npr-35, R160.5, Y62H9A.13, ZK757.10, cah-3, Y18H1A.15, kri-1, clc-3, sro-1,
swt-5, F32D8.15, F59B8.1, nmr-2, rig-5, mlt-2, F53A2.1, M03F8.6, glb-7, F36D4.1, C24A3.4, C01H6.3, ZK265.7, hot-9, F46C5.4, zig-8, Y39A1A.27, lst-4, dbd-8, nlp-70, F19C6.3, spch-2, ZC404.1, R07E4.1, Y46D2A.1,
K09E4.4, F40F8.5, C07H4.1, cls-3, D1005.8, twk-32, plx-2, Y106G6G.4, Y18H1A.18, C06E7.2, ZC266.1, DH11.5, glr-4, mod-1, tlp-1, ckk-1, gbb-1, F47D12.7, nlp-57, unc-62, unc-77, inx-19, Y43F8C.11, egl-3, nssp-34,
F37B12.1, let-653, nssp-58, srg-69, npr-28, F42A9.18, sox-3, snt-3, ddr-2, nssp-2, nssp-33, hpo-30, ZK721.3, T15B7.1, glb-29, ben-1, glc-4, F55G11.1, nlp-88

Structure: VC neuron
Neuron class of six motoneurons in the ventral cord, which innervate ventral body muscles and the vm2 muscles of the vulva.
Identifier: WBbt:0005304
Parent terms: is a ventral cord neuron; is a motor neuron; is a hermaphrodite-specific; is a cholinergic neuron; part of egg-laying apparatus
Child terms with annotated genes: VC6 (575); VC5 (561); VC4 (738); VC3 (397); VC2 (396); VC1 (659)
